structural constituent of skin epidermis
Gallus gallus, Gene Ontology annotations

The action of a molecule that contributes to the structural integrity of an epidermal cutaneous structure.

Identifier: GO:0030280
Parent terms: is a structural molecule activity
Aspect: molecular function
Evidence codes: IBA biological aspect of ancestor; IEA electronic annotation

Genes annotated directly (1):
- TUFT1 (tuftelin 1): enables, IEA

Genes annotated directly: enables, IBA (26):
- A0A8V0ZYG9
- A0A8V1A8U0
- KRT10 (keratin, type I cytoskeletal 10-like)
- KRT13 (keratin 13)
- KRT14 (keratin 14)
- KRT17 (keratin 17)
- KRT23 (keratin 23)
- KRT24 (keratin 24)
- KRT3 (keratin 3)
- KRT40 (keratin 40)
- KRT5 (keratin 5)
- KRT6A (keratin 6A)
- KRT7 (keratin 7)
- KRT75 (keratin 75)
- KRT75L1 (keratin, type II cytoskeletal 75-like 1)
- KRT75L2 (KRT75L1 keratin, type II cytoskeletal 75-like 2)
- KRT75L4 (keratin, type II cytoskeletal 75-like 4)
- KRT80 (keratin 80)
- KRT9 (keratin, type I cytoskeletal 9-like)
- LOC100857659 (keratin, type I cytoskeletal 42-like)
- LOC107055419 (keratin, type II cytoskeletal 7-like)
- LOC112529929 (keratin, type II cytoskeletal 4-like)
- LOC121107692 (keratin, type I cytoskeletal 12-like)
- LOC431300 (keratin, type II cytoskeletal 79-like)
- LOC768978 (keratin, type II cytoskeletal 73-like)
- LOC771995 (keratin, type I cytoskeletal 42-like)
